# nucleosome assembly

Organism: Homo sapiens
Source: Gene Ontology annotations
Aspect: biological process
Evidence codes: EXP inferred from experiment; IBA biological aspect of ancestor; IDA direct assay; IEA electronic annotation; IMP mutant phenotype; ISS sequence or structural similarity; NAS non-traceable author statement; TAS traceable author statement

The aggregation, arrangement and bonding together of a nucleosome, the beadlike structural units of eukaryotic chromatin composed of histones and DNA.

Genes annotated directly (48):
- HIRA (histone cell cycle regulator): involved in, NAS PMID:30082790
- H2BC14 (H2B clustered histone 14): involved in, NAS PMID:9439656
- HMGB2 (high mobility group box 2): involved in, NAS PMID:11909973
- H3C13 (H3 clustered histone 13): involved in, IDA PMID:25615412; IBA
- H4C7 (H4 clustered histone 7): involved in, IBA
- H2AB1 (H2A.B variant histone 1): involved in, IDA PMID:22795134; IEA
- DNAJC9 (DnaJ heat shock protein family (Hsp40) member C9): involved in, IDA PMID:33857403
- H2BC21 (H2B clustered histone 21): involved in, NAS PMID:1469070
- POLE3 (DNA polymerase epsilon 3, accessory subunit): involved in, IDA PMID:14759371
- H4C1 (H4 clustered histone 1): involved in, IDA PMID:24699735; IDA PMID:25615412; IBA
- PADI4 (peptidyl arginine deiminase 4): involved in, ISS; IEA
- SART3 (spliceosome associated factor 3, U4/U6 recycling protein): involved in, IDA PMID:24526689
- NASP (nuclear autoantigenic sperm protein): involved in, IDA (has input UniProtKB:P62805; has input UniProtKB:P68431; has input UniProtKB:P62805; has input UniProtKB:Q71DI3; has input UniProtKB:P62805) PMID:25615412; IDA (has input UniProtKB:P62805; has input UniProtKB:P84243) PMID:25615412
- SSRP1 (structure specific recognition protein 1): involved in, NAS PMID:21362547
- SMARCA5 (SNF2 related chromatin remodeling ATPase 5): involved in, EXP PMID:11691835; IDA PMID:12972596; IDA PMID:14759371
- CHRAC1 (chromatin accessibility complex subunit 1): involved in, IDA PMID:14759371
- RSF1 (remodeling and spacing factor 1): involved in, EXP PMID:11691835; IDA PMID:12972596
- NPM1 (nucleophosmin 1): involved in, IDA PMID:11602260
- H2BC10 (H2B clustered histone 10): involved in, NAS PMID:422550; NAS PMID:9119399
- NAP1L4 (nucleosome assembly protein 1 like 4): involved in, IDA PMID:9325046; IEA; IBA
- NAP1L2 (nucleosome assembly protein 1 like 2): involved in, TAS PMID:8789438; IEA; IBA
- CHAF1A (chromatin assembly factor 1 subunit A): involved in, IBA
- UBN2 (ubinuclein 2): involved in, NAS PMID:30082790
- SUPT16H (SPT16 homolog, facilitates chromatin remodeling subunit): involved in, NAS PMID:21362547
- H2AB2 (H2A.B variant histone 2): involved in, IDA PMID:22795134; IEA
- H2BC11 (H2B clustered histone 11): involved in, NAS PMID:6647026
- SPTY2D1 (SPT2 chromatin protein domain containing 1): involved in, IMP PMID:23378026; IBA
- H2BC1 (H2B clustered histone 1): involved in, IDA PMID:24699735; ISS
- H3-3A (H3.3 histone A): involved in, IMP PMID:25615412
- GRWD1 (glutamate rich WD repeat containing 1): involved in, IDA PMID:25990725; IMP PMID:27552915
- H2BC9 (H2B clustered histone 9): involved in, NAS PMID:9119399
- NAP1L3 (nucleosome assembly protein 1 like 3): involved in, TAS PMID:8976385; IEA; IBA
- H2BC15 (H2B clustered histone 15): involved in, NAS PMID:9439656
- H2BC3 (H2B clustered histone 3): involved in, NAS PMID:9439656
- H2BC13 (H2B clustered histone 13): involved in, NAS PMID:9439656
- CABIN1 (calcineurin binding protein 1): involved in, NAS PMID:30082790
- SOX9 (SRY-box transcription factor 9): involved in, IDA PMID:20484372
- KAT6B (lysine acetyltransferase 6B): involved in, NAS PMID:10497217; IEA
- H2AX (H2A.X variant histone): involved in, NAS PMID:2587254
- H3C1 (H3 clustered histone 1): involved in, IDA PMID:24699735; IMP PMID:25615412; IBA
- ASF1A (anti-silencing function 1A histone chaperone): acts upstream of or within, IDA PMID:11897662 | involved in, IDA PMID:14718166
- NAA60 (N-alpha-acetyltransferase 60, NatF catalytic subunit): involved in, IDA PMID:21981917
- UBN1 (ubinuclein 1): involved in, NAS PMID:30082790
- BAZ1A (bromodomain adjacent to zinc finger domain 1A): involved in, IDA PMID:14759371
- H3-4 (H3.4 histone, cluster member): involved in, IDA PMID:25615412; IBA
- MACROH2A1 (macroH2A.1 histone): involved in, NAS PMID:9714746; IEA
- CHAF1B (chromatin assembly factor 1 subunit B): involved in, IBA
- NAP1L1 (nucleosome assembly protein 1 like 1): involved in, TAS PMID:8297347; IEA; IBA

Genes annotated directly: involved in, IEA (31):
H1-0, H1-1, H1-10, H1-2, H1-3, H1-4, H1-5, H1-6, H1-8, H1-9P, HP1BP3, KAT6A, MACROH2A2, NAP1L5, NAP1L6P, SET, SETSIP, SHPRH, TSPY1, TSPY10, TSPY2, TSPY3, TSPY4, TSPY8, TSPY9,
TSPYL1, TSPYL2, TSPYL3, TSPYL4, TSPYL5, TSPYL6

Complexes and other annotated entities (5):
- HIR histone chaperone complex, UBN2 variant: involved in, NAS PMID:30082790
- FACT complex: involved in, NAS PMID:21362547
- HIR histone chaperone complex, UBN1 variant: involved in, NAS PMID:30082790
- RSF complex: involved in, EXP PMID:11691835
- CHRAC chromatin remodeling complex: involved in, IDA PMID:14759371

Identifier: GO:0006334
Synonyms: nucleosome modeling
Parent terms: is a nucleosome organization; is a protein-DNA complex assembly; part of chromatin organization
